# PD182158

Organism: Homo sapiens
Source: Probes & Drugs

Targets (4):
- PTPRC (protein tyrosine phosphatase receptor type C): biochemical pActivity 5.7
- CDC25B (cell division cycle 25B): biochemical pActivity 6.57
- DUSP1 (dual specificity phosphatase 1): cellular pActivity 6.09
- DUSP6 (dual specificity phosphatase 6): biochemical pActivity 5.87
